Disease: Secondary hemochromatosis
Species: Homo sapiens
Database: DisGeNET, all sources
UMLS: C0238158
Class: Disease or Syndrome

Score below 0.1, mostly text-mined (6):
- CDAN1 (codanin 1)
- HFE (homeostatic iron regulator)
- SEC23B (SEC23 homolog B, COPII component)
- AICDA (activation induced cytidine deaminase)
- HAMP (hepcidin antimicrobial peptide)
- TSPYL2 (TSPY like 2)
